# muscle attachment (GO:0016203)

Organism: Danio rerio
Source: FishEnrichr library GO Biological Process GeneRIF
Set type: genes linked to the term through PubMed papers that mention both

Genes (9):
192346, barx1, cyp26b1, myo18aa, myo18ab, snu13b, tgfbi, thbs4b, unc45b
